GO term: regulation of postsynapse organization
Species: Drosophila melanogaster
Database: Gene Ontology annotations
Description: Any process that modulates the physical form of a postsynapse.
Identifier: GO:0099175
Synonyms: regulation of postsynapse organisation; regulation of postsynapse structure
Parent terms: is a regulation of synapse organization
Regulates: regulates postsynapse organization
Aspect: biological process
Evidence codes: IMP mutant phenotype

Genes annotated directly (3):
- mir-34 (mir-34 stem loop): involved in, IMP PMID:32107390
- PICK1 (Protein interacting with C kinase 1): involved in, IMP PMID:28455372
- Rab2 (Rab2): involved in, IMP PMID:28455372
